# 18565887-TableA8

Organism: Homo sapiens
Source: Harmonizome dataset GeneSigDB Published Gene Signatures
Set type: PubMedID
Association: gene-PubMedID associations by PubMedID of publication reporting gene signature
Measurement: association by data aggregation

Genes (18):
MAOB, DTNA, CA2, F3, SLC1A3, PAX6, MLC1, NR2E1, HEPACAM, SLC7A11, ITGB8, NDP, BBOX1, P2RY1, AQP4, ARAP2, SLC25A18, ITPKB

Study: PMID:18565887
Link: http://genesigdb.org/genesigdb/signaturedetail.jsp?signatureId=18565887-TableA8
